GO term: N-acetylglucosamine catabolic process
Species: Macaca mulatta
Database: Gene Ontology annotations
Description: The chemical reactions and pathways resulting in the breakdown of N-acetylglucosamine. The D isomer is a common structural unit of glycoproteins in plants, bacteria and animals; it is often the terminal sugar of an oligosaccharide group of a glycoprotein.
Identifier: GO:0006046
Synonyms: N-acetylglucosamine breakdown; N-acetylglucosamine catabolism; N-acetylglucosamine degradation
Parent terms: is a N-acetylglucosamine metabolic process; is a glucosamine-containing compound catabolic process
Aspect: biological process
Evidence codes: IBA biological aspect of ancestor; IEA electronic annotation

Genes annotated directly (4):
- GNPDA2 (glucosamine-6-phosphate deaminase 2): involved in, IEA; IBA
- GNPDA1 (glucosamine-6-phosphate deaminase 1): involved in, IEA; IBA
- AMDHD2 (amidohydrolase domain containing 2): involved in, IEA
- NAGK (N-acetylglucosamine kinase): involved in, IEA
